cellular response to amyloid-beta (GO:1904646)
Homo sapiens, miEAA, GO Annotations indirect mature

microRNAs (837):
hsa-miR-148a-3p, hsa-miR-5681a, hsa-miR-506-5p, hsa-miR-510-3p, hsa-miR-99a-5p, hsa-miR-361-3p, hsa-miR-670-3p, hsa-miR-4796-3p, hsa-miR-6775-5p, hsa-miR-376a-3p, hsa-miR-935, hsa-miR-371a-5p, hsa-miR-205-5p, hsa-miR-548ae-5p, hsa-miR-4739, hsa-miR-503-5p, hsa-miR-4288, hsa-miR-3123, hsa-miR-92a-3p, hsa-miR-4756-5p, hsa-miR-455-3p, hsa-miR-5196-5p, hsa-miR-630, hsa-miR-6800-3p, hsa-miR-4295,
hsa-miR-4299, hsa-miR-139-5p, hsa-miR-520a-3p, hsa-miR-98-5p, hsa-miR-548ac, hsa-miR-302a-3p, hsa-miR-100-5p, hsa-miR-6740-5p, hsa-miR-2682-5p, hsa-miR-559, hsa-miR-4801, hsa-miR-548o-5p, hsa-miR-3689b-3p, hsa-miR-1245a, hsa-miR-30a-5p, hsa-miR-99b-3p, hsa-miR-562, hsa-miR-6499-3p, hsa-miR-6795-3p, hsa-miR-6513-3p, hsa-miR-4728-5p, hsa-miR-4742-3p, hsa-miR-5692c, hsa-miR-764, hsa-miR-515-5p,
hsa-miR-6881-3p, hsa-miR-4662a-3p, hsa-miR-8071, hsa-miR-548t-5p, hsa-miR-302d-3p, hsa-miR-4270, hsa-let-7g-5p, hsa-miR-223-3p, hsa-miR-5584-5p, hsa-miR-595, hsa-miR-4433b-5p, hsa-miR-7110-3p, hsa-miR-5000-5p, hsa-miR-4780, hsa-miR-567, hsa-miR-3620-3p, hsa-miR-1972, hsa-miR-203a-3p, hsa-miR-548aq-3p, hsa-let-7b-3p, hsa-miR-3646, hsa-miR-6847-3p, hsa-miR-650, hsa-miR-211-5p, hsa-miR-6132,
hsa-miR-3140-5p, hsa-miR-6824-3p, hsa-miR-500a-3p, hsa-miR-6864-3p, hsa-miR-519e-5p, hsa-miR-4719, hsa-miR-574-5p, hsa-miR-4271, hsa-miR-335-3p, hsa-miR-1208, hsa-miR-125b-1-3p, hsa-miR-5010-3p, hsa-miR-3975, hsa-miR-4694-3p, hsa-miR-877-3p, hsa-miR-3665, hsa-miR-3689d, hsa-miR-1276, hsa-let-7f-5p, hsa-miR-302f, hsa-miR-5584-3p, hsa-miR-6867-5p, hsa-miR-6843-3p, hsa-miR-186-5p, hsa-miR-3065-3p,
hsa-miR-548am-3p, hsa-miR-28-5p, hsa-miR-450a-2-3p, hsa-miR-548ap-5p, hsa-miR-4427, hsa-miR-24-3p, hsa-miR-548u, hsa-miR-4469, hsa-miR-219b-3p, hsa-miR-1226-3p, hsa-miR-346, hsa-miR-106a-5p, hsa-miR-3200-5p, hsa-miR-488-5p, hsa-miR-6083, hsa-miR-23b-3p, hsa-miR-133a-3p, hsa-miR-6807-5p, hsa-miR-1909-3p, hsa-miR-215-5p, hsa-miR-3908, hsa-miR-455-5p, hsa-miR-4722-5p, hsa-miR-522-3p, hsa-miR-211-3p,
hsa-miR-132-3p, hsa-miR-144-3p, hsa-miR-223-5p, hsa-miR-363-5p, hsa-miR-30c-1-3p, hsa-miR-141-5p, hsa-miR-1185-1-3p, hsa-miR-511-3p, hsa-miR-1910-3p, hsa-miR-6780b-5p, hsa-miR-6878-3p, hsa-let-7g-3p, hsa-miR-548as-3p, hsa-miR-3605-5p, hsa-miR-5586-3p, hsa-miR-340-5p, hsa-miR-548aq-5p, hsa-miR-4535, hsa-miR-7111-3p, hsa-miR-4673, hsa-miR-2467-3p, hsa-miR-1231, hsa-miR-4757-5p, hsa-miR-6842-3p, hsa-miR-6084,
hsa-miR-20b-5p, hsa-miR-181b-2-3p, hsa-miR-192-3p, hsa-miR-6762-3p, hsa-miR-4665-5p, hsa-miR-302a-5p, hsa-miR-34b-5p, hsa-miR-4687-3p, hsa-miR-3666, hsa-miR-199a-3p, hsa-miR-6765-5p, hsa-miR-5189-3p, hsa-miR-8085, hsa-miR-7157-5p, hsa-miR-551b-5p, hsa-miR-186-3p, hsa-miR-6893-3p, hsa-miR-7159-5p, hsa-miR-7161-3p, hsa-miR-548d-5p, hsa-miR-106b-5p, hsa-miR-6790-3p, hsa-miR-195-5p, hsa-miR-4433a-3p, hsa-miR-6799-5p,
hsa-miR-3130-5p, hsa-miR-4683, hsa-miR-4500, hsa-miR-3913-5p, hsa-let-7c-5p, hsa-miR-5698, hsa-let-7a-2-3p, hsa-miR-1470, hsa-miR-138-5p, hsa-miR-583, hsa-miR-1238-3p, hsa-miR-296-5p, hsa-miR-6793-3p, hsa-miR-4789-3p, hsa-miR-4727-5p, hsa-miR-944, hsa-miR-640, hsa-miR-3145-5p, hsa-miR-1912-3p, hsa-miR-6077, hsa-miR-6787-3p, hsa-miR-1273h-5p, hsa-miR-744-5p, hsa-miR-526b-5p, hsa-miR-130a-5p,
hsa-miR-152-3p, hsa-miR-6511b-5p, hsa-miR-7151-3p, hsa-miR-513b-5p, hsa-miR-92b-3p, hsa-miR-99b-5p, hsa-miR-23c, hsa-miR-5688, hsa-miR-4433a-5p, hsa-miR-1297, hsa-miR-486-5p, hsa-miR-3612, hsa-miR-3122, hsa-miR-4723-3p, hsa-miR-548az-5p, hsa-miR-490-3p, hsa-miR-3916, hsa-miR-181c-5p, hsa-miR-6893-5p, hsa-miR-525-5p, hsa-miR-548w, hsa-miR-2355-5p, hsa-miR-5588-5p, hsa-miR-125b-5p, hsa-miR-3065-5p,
hsa-miR-3606-5p, hsa-miR-4485-5p, hsa-miR-6817-3p, hsa-miR-146b-5p, hsa-miR-342-3p, hsa-miR-3074-5p, hsa-miR-431-5p, hsa-miR-4458, hsa-miR-409-3p, hsa-miR-548c-3p, hsa-miR-518c-5p, hsa-miR-6825-5p, hsa-miR-6791-3p, hsa-miR-7156-5p, hsa-miR-519c-3p, hsa-miR-15b-5p, hsa-miR-6861-3p, hsa-miR-6811-3p, hsa-miR-375-3p, hsa-miR-383-3p, hsa-miR-16-5p, hsa-miR-6811-5p, hsa-miR-7153-3p, hsa-miR-548ax, hsa-miR-181a-5p,
hsa-miR-148a-5p, hsa-miR-1256, hsa-miR-4441, hsa-miR-2392, hsa-miR-4645-5p, hsa-miR-4768-3p, hsa-miR-6514-3p, hsa-miR-34a-5p, hsa-miR-450a-1-3p, hsa-miR-490-5p, hsa-miR-3927-3p, hsa-miR-1247-3p, hsa-miR-5695, hsa-miR-592, hsa-miR-9-5p, hsa-miR-5195-3p, hsa-miR-4438, hsa-miR-7974, hsa-miR-197-5p, hsa-miR-885-5p, hsa-miR-3924, hsa-miR-4277, hsa-miR-93-5p, hsa-miR-651-5p, hsa-miR-4524b-3p,
hsa-miR-185-5p, hsa-miR-3680-5p, hsa-miR-6744-5p, hsa-miR-6851-5p, hsa-miR-3148, hsa-miR-629-3p, hsa-miR-6828-3p, hsa-miR-33a-3p, hsa-miR-125b-2-3p, hsa-miR-6808-5p, hsa-miR-548x-5p, hsa-miR-320a-3p, hsa-miR-202-3p, hsa-miR-3658, hsa-miR-636, hsa-miR-3124-3p, hsa-miR-6074, hsa-miR-548ae-3p, hsa-miR-5006-3p, hsa-miR-6814-5p, hsa-miR-3125, hsa-miR-5010-5p, hsa-miR-96-3p, hsa-miR-605-5p, hsa-miR-345-5p,
hsa-miR-6073, hsa-miR-3678-3p, hsa-miR-448, hsa-miR-181d-5p, hsa-miR-4651, hsa-miR-182-5p, hsa-miR-548ar-3p, hsa-miR-3915, hsa-miR-532-3p, hsa-miR-5697, hsa-miR-4436b-5p, hsa-miR-29a-5p, hsa-miR-4643, hsa-miR-4677-5p, hsa-miR-6806-5p, hsa-miR-130b-3p, hsa-miR-588, hsa-miR-8079, hsa-miR-6774-5p, hsa-miR-6086, hsa-miR-1-3p, hsa-miR-548bb-3p, hsa-miR-5093, hsa-miR-216b-5p, hsa-miR-1295b-5p,
hsa-miR-133b, hsa-miR-3611, hsa-miR-8060, hsa-miR-141-3p, hsa-miR-6836-3p, hsa-miR-6731-5p, hsa-miR-548ao-5p, hsa-let-7i-5p, hsa-miR-145-5p, hsa-miR-130a-3p, hsa-miR-4279, hsa-miR-7151-5p, hsa-miR-18a-5p, hsa-miR-34a-3p, hsa-miR-3116, hsa-miR-2116-5p, hsa-miR-155-5p, hsa-miR-6870-5p, hsa-miR-328-3p, hsa-miR-329-3p, hsa-miR-623, hsa-let-7a-5p, hsa-miR-6836-5p, hsa-miR-4747-5p, hsa-miR-526b-3p,
hsa-miR-194-5p, hsa-miR-648, hsa-miR-31-5p, hsa-miR-4659a-3p, hsa-miR-2467-5p, hsa-miR-6887-3p, hsa-miR-8064, hsa-miR-6727-5p, hsa-miR-497-5p, hsa-miR-545-3p, hsa-miR-362-3p, hsa-miR-301a-3p, hsa-miR-4275, hsa-miR-7152-5p, hsa-miR-302d-5p, hsa-miR-206, hsa-miR-4284, hsa-miR-382-5p, hsa-miR-548ah-3p, hsa-miR-4478, hsa-miR-3663-5p, hsa-miR-140-5p, hsa-miR-548n, hsa-miR-143-3p, hsa-miR-3662,
hsa-miR-6752-5p, hsa-miR-7855-5p, hsa-miR-6829-3p, hsa-miR-8073, hsa-miR-15a-5p, hsa-miR-6842-5p, hsa-miR-4495, hsa-miR-3187-3p, hsa-miR-181b-5p, hsa-miR-940, hsa-miR-410-3p, hsa-miR-136-5p, hsa-let-7f-2-3p, hsa-miR-519d-3p, hsa-miR-3941, hsa-miR-6513-5p, hsa-miR-6722-3p, hsa-miR-369-3p, hsa-miR-548ar-5p, hsa-miR-3156-3p, hsa-miR-3978, hsa-miR-3934-5p, hsa-miR-101-3p, hsa-miR-6516-3p, hsa-miR-6516-5p,
hsa-miR-657, hsa-miR-548i, hsa-miR-4655-5p, hsa-miR-383-5p, hsa-miR-4307, hsa-miR-424-3p, hsa-miR-597-5p, hsa-miR-6831-5p, hsa-miR-642b-5p, hsa-miR-7845-5p, hsa-miR-4446-5p, hsa-miR-299-3p, hsa-miR-4529-5p, hsa-miR-4649-3p, hsa-miR-492, hsa-miR-9500, hsa-miR-7-5p, hsa-miR-372-3p, hsa-miR-421, hsa-miR-17-5p, hsa-miR-4755-5p, hsa-miR-95-5p, hsa-miR-29b-3p, hsa-miR-6780a-3p, hsa-miR-374a-5p,
hsa-miR-548a-5p, hsa-miR-519a-3p, hsa-miR-34c-3p, hsa-miR-1224-3p, hsa-miR-544a, hsa-miR-887-5p, hsa-miR-22-5p, hsa-miR-4698, hsa-miR-423-3p, hsa-miR-18b-5p, hsa-miR-6856-3p, hsa-miR-4641, hsa-let-7a-3p, hsa-miR-296-3p, hsa-miR-5011-5p, hsa-miR-519b-3p, hsa-miR-6840-3p, hsa-miR-659-5p, hsa-miR-21-5p, hsa-miR-302b-3p, hsa-miR-3179, hsa-miR-216a-5p, hsa-miR-204-5p, hsa-miR-297, hsa-miR-548ad-3p,
hsa-miR-6732-5p, hsa-miR-5092, hsa-miR-6754-5p, hsa-miR-1323, hsa-miR-6764-3p, hsa-miR-7-2-3p, hsa-miR-6747-3p, hsa-miR-130b-5p, hsa-miR-6744-3p, hsa-miR-7161-5p, hsa-miR-5572, hsa-miR-6815-3p, hsa-miR-520a-5p, hsa-miR-584-5p, hsa-miR-188-3p, hsa-miR-3925-5p, hsa-miR-377-5p, hsa-miR-378a-3p, hsa-miR-548at-5p, hsa-miR-7106-5p, hsa-miR-4731-3p, hsa-miR-6794-3p, hsa-miR-30c-2-3p, hsa-miR-548h-5p, hsa-miR-1291,
hsa-miR-4668-5p, hsa-miR-548h-3p, hsa-miR-665, hsa-miR-3132, hsa-miR-7109-5p, hsa-miR-3914, hsa-miR-15a-3p, hsa-miR-501-5p, hsa-miR-222-3p, hsa-miR-3671, hsa-miR-409-5p, hsa-miR-6502-3p, hsa-miR-4711-3p, hsa-miR-579-3p, hsa-miR-6844, hsa-miR-1260a, hsa-miR-6511a-5p, hsa-miR-582-3p, hsa-miR-3617-3p, hsa-miR-3606-3p, hsa-miR-221-5p, hsa-miR-7977, hsa-miR-558, hsa-miR-892b, hsa-miR-4642,
hsa-miR-4484, hsa-miR-134-5p, hsa-miR-374c-5p, hsa-miR-6755-3p, hsa-let-7d-5p, hsa-miR-548d-3p, hsa-miR-520e-3p, hsa-miR-224-3p, hsa-miR-548j-3p, hsa-miR-4477a, hsa-miR-513c-3p, hsa-miR-6785-5p, hsa-miR-3154, hsa-miR-3691-3p, hsa-miR-4798-3p, hsa-miR-3689a-3p, hsa-miR-4762-5p, hsa-miR-548aj-3p, hsa-miR-4706, hsa-let-7e-5p, hsa-miR-149-3p, hsa-miR-371b-5p, hsa-miR-676-5p, hsa-miR-6894-5p, hsa-miR-32-5p,
hsa-miR-10b-3p, hsa-miR-3186-3p, hsa-miR-4753-3p, hsa-miR-183-5p, hsa-miR-302c-3p, hsa-miR-10a-5p, hsa-miR-548j-5p, hsa-miR-7-1-3p, hsa-miR-181a-2-3p, hsa-miR-548c-5p, hsa-miR-15b-3p, hsa-miR-942-5p, hsa-miR-449c-5p, hsa-miR-4659b-3p, hsa-miR-23a-5p, hsa-miR-1228-3p, hsa-miR-1255a, hsa-miR-1273h-3p, hsa-miR-498-5p, hsa-miR-425-5p, hsa-miR-519d-5p, hsa-miR-4273, hsa-miR-6803-5p, hsa-miR-616-5p, hsa-miR-6124,
hsa-miR-381-3p, hsa-miR-485-5p, hsa-miR-4286, hsa-miR-190a-5p, hsa-miR-548y, hsa-miR-335-5p, hsa-miR-548bb-5p, hsa-miR-1229-5p, hsa-miR-6866-3p, hsa-miR-6778-3p, hsa-miR-5580-3p, hsa-miR-675-3p, hsa-miR-548o-3p, hsa-miR-3935, hsa-miR-484, hsa-miR-6780b-3p, hsa-miR-6868-5p, hsa-miR-373-5p, hsa-miR-4710, hsa-miR-1910-5p, hsa-miR-4508, hsa-miR-200a-3p, hsa-miR-664b-3p, hsa-miR-6131, hsa-miR-548g-3p,
hsa-miR-122-5p, hsa-miR-128-3p, hsa-miR-873-5p, hsa-miR-6788-5p, hsa-miR-3613-3p, hsa-miR-4262, hsa-miR-615-3p, hsa-miR-3202, hsa-miR-466, hsa-miR-6504-3p, hsa-miR-411-5p, hsa-miR-7111-5p, hsa-miR-3190-5p, hsa-miR-4487, hsa-miR-661, hsa-miR-217-5p, hsa-miR-4511, hsa-miR-7106-3p, hsa-miR-4786-5p, hsa-miR-607, hsa-miR-3689c, hsa-miR-29a-3p, hsa-miR-1275, hsa-miR-3911, hsa-miR-188-5p,
hsa-miR-5696, hsa-miR-7847-3p, hsa-miR-767-3p, hsa-miR-520c-3p, hsa-miR-6888-5p, hsa-miR-647, hsa-miR-892c-5p, hsa-miR-4789-5p, hsa-miR-548b-5p, hsa-miR-885-3p, hsa-miR-5694, hsa-miR-3163, hsa-miR-5683, hsa-miR-5692b, hsa-miR-3937, hsa-miR-6751-5p, hsa-miR-374b-5p, hsa-miR-483-3p, hsa-miR-494-3p, hsa-miR-224-5p, hsa-miR-4749-5p, hsa-miR-1200, hsa-miR-373-3p, hsa-miR-126-3p, hsa-miR-378a-5p,
hsa-miR-6845-3p, hsa-miR-548a-3p, hsa-miR-1321, hsa-miR-1233-3p, hsa-miR-6832-3p, hsa-miR-26a-5p, hsa-miR-635, hsa-miR-424-5p, hsa-miR-3609, hsa-miR-4670-3p, hsa-miR-4709-3p, hsa-miR-1248, hsa-miR-370-3p, hsa-miR-548as-5p, hsa-miR-1827, hsa-miR-1825, hsa-miR-146a-5p, hsa-miR-196a-5p, hsa-miR-6760-3p, hsa-miR-30c-5p, hsa-miR-454-3p, hsa-miR-548q, hsa-miR-199b-5p, hsa-miR-4667-3p, hsa-miR-10b-5p,
hsa-miR-17-3p, hsa-miR-548z, hsa-miR-4456, hsa-miR-6771-3p, hsa-miR-1246, hsa-miR-3120-3p, hsa-miR-4738-3p, hsa-miR-339-5p, hsa-miR-6769a-3p, hsa-miR-7515, hsa-miR-5090, hsa-miR-4423-3p, hsa-miR-500a-5p, hsa-miR-577, hsa-miR-6769b-3p, hsa-miR-6745, hsa-miR-769-5p, hsa-miR-7844-5p, hsa-miR-4768-5p, hsa-miR-548ad-5p, hsa-miR-212-5p, hsa-miR-548x-3p, hsa-miR-548az-3p, hsa-miR-539-5p, hsa-miR-7113-5p,
hsa-miR-1225-3p, hsa-miR-3183, hsa-miR-3928-3p, hsa-miR-218-5p, hsa-miR-1260b, hsa-miR-4482-5p, hsa-miR-6738-3p, hsa-miR-302b-5p, hsa-miR-505-3p, hsa-miR-222-5p, hsa-miR-4735-5p, hsa-miR-125a-3p, hsa-miR-221-3p, hsa-miR-5680, hsa-miR-6872-3p, hsa-miR-5589-3p, hsa-miR-3929, hsa-miR-495-3p, hsa-miR-3679-5p, hsa-miR-26a-1-3p, hsa-miR-6880-5p, hsa-miR-214-5p, hsa-miR-4266, hsa-miR-520h, hsa-miR-548g-5p,
hsa-miR-642a-5p, hsa-miR-1185-5p, hsa-miR-6832-5p, hsa-miR-6779-5p, hsa-miR-6833-3p, hsa-miR-3919, hsa-miR-6887-5p, hsa-miR-608, hsa-miR-1185-2-3p, hsa-miR-5583-5p, hsa-miR-372-5p, hsa-miR-4252, hsa-miR-5088-3p, hsa-miR-4723-5p, hsa-miR-30b-3p, hsa-miR-6873-3p, hsa-miR-3175, hsa-miR-361-5p, hsa-miR-6838-5p, hsa-miR-3160-3p, hsa-miR-1277-5p, hsa-miR-23a-3p, hsa-miR-548ay-5p, hsa-miR-520d-3p, hsa-miR-4800-5p,
hsa-miR-5001-3p, hsa-miR-7160-5p, hsa-miR-4733-3p, hsa-miR-5582-3p, hsa-miR-4755-3p, hsa-miR-7978, hsa-miR-1305, hsa-miR-3127-5p, hsa-miR-4701-5p, hsa-miR-190a-3p, hsa-miR-3672, hsa-miR-129-5p, hsa-miR-548am-5p, hsa-miR-524-5p, hsa-miR-192-5p, hsa-miR-1298-5p, hsa-miR-1911-3p, hsa-miR-4310, hsa-miR-4465, hsa-miR-513a-3p, hsa-miR-96-5p, hsa-miR-6848-3p, hsa-miR-298, hsa-miR-27a-3p, hsa-miR-4260,
hsa-let-7b-5p, hsa-miR-6770-5p, hsa-miR-6795-5p, hsa-miR-193b-3p, hsa-miR-548f-5p, hsa-miR-548ak, hsa-miR-5011-3p, hsa-miR-6780a-5p, hsa-let-7f-1-3p, hsa-miR-150-3p, hsa-miR-324-3p, hsa-miR-3188, hsa-miR-5003-5p, hsa-miR-143-5p, hsa-miR-6752-3p, hsa-miR-10a-3p, hsa-miR-148b-3p, hsa-miR-377-3p, hsa-miR-6507-3p, hsa-miR-1271-5p, hsa-miR-302e, hsa-miR-203a-5p, hsa-miR-548ah-5p, hsa-miR-570-3p, hsa-miR-3185,
hsa-miR-147a, hsa-miR-338-5p, hsa-miR-376c-3p, hsa-miR-6821-3p, hsa-miR-5087, hsa-miR-199a-5p, hsa-miR-655-3p, hsa-miR-625-5p, hsa-miR-98-3p, hsa-miR-3129-3p, hsa-miR-548au-5p, hsa-miR-6134, hsa-miR-6826-3p, hsa-miR-3180-5p, hsa-miR-6883-5p, hsa-miR-190b-5p, hsa-miR-3197, hsa-miR-502-5p, hsa-miR-4311, hsa-miR-6739-3p, hsa-miR-26b-5p, hsa-miR-20a-5p, hsa-miR-6803-3p, hsa-miR-129-1-3p, hsa-miR-6804-5p,
hsa-miR-632, hsa-miR-4639-3p, hsa-miR-1468-3p, hsa-miR-4525, hsa-miR-4720-5p, hsa-miR-548f-3p, hsa-miR-644a, hsa-miR-4257, hsa-miR-548e-3p, hsa-miR-3688-3p, hsa-miR-520d-5p, hsa-miR-548aj-5p, hsa-miR-603, hsa-miR-6884-3p, hsa-miR-8485, hsa-miR-6859-5p, hsa-miR-520g-3p, hsa-miR-1253, hsa-miR-93-3p, hsa-miR-301b-3p, hsa-miR-3191-5p, hsa-miR-4539, hsa-miR-1294, hsa-miR-548ab, hsa-miR-7113-3p,
hsa-miR-520b-3p, hsa-miR-6884-5p, hsa-miR-7110-5p, hsa-miR-4725-3p, hsa-miR-1255b-5p, hsa-miR-545-5p, hsa-miR-4734, hsa-miR-1324, hsa-miR-2681-5p, hsa-miR-4749-3p, hsa-miR-4799-3p, hsa-miR-576-5p
